# Central memory T cell, Skin, Melanoma

Organism: Homo sapiens
Source: CellMarker 2.0
Tissue: Skin
Condition: Melanoma

Marker genes (2):
- CCR7 (C-C motif chemokine receptor 7): experiment (PMID 34407944)
- CD27 (CD27 molecule): experiment (PMID 34407944)

Cell Ontology: CL:0000813
Papers: Immune checkpoint inhibitors increase T cell immunity during SARS-CoV-2 infection. Science advances 2021 (PMID 34407944)
